GO term: dITP catabolic process
Species: Rattus norvegicus
Database: Gene Ontology annotations
Description: The chemical reactions and pathways resulting in the breakdown of dITP, a deoxyinosine phosphate compound having a triphosphate group at the 5'-position.
Identifier: GO:0035863
Synonyms: 2'-Deoxyinosine 5'-triphosphate catabolic process; 2'-Deoxyinosine-5'-triphosphate catabolic process; deoxyinosine 5'-triphosphate catabolic process; deoxyinosine triphosphate (2'-deoxyinosine 5'-triphosphate) catabolic process; dITP breakdown; dITP catabolism
Parent terms: is a purine deoxyribonucleotide catabolic process; is a deoxyribonucleoside triphosphate catabolic process; is a purine deoxyribonucleoside triphosphate catabolic process
Aspect: biological process
Evidence codes: ISO sequence orthology

Genes annotated directly (1):
- Nudt16 (nudix hydrolase 16): acts upstream of or within, ISO
